# nuclear polyadenylation-dependent mRNA catabolic process

Organism: Homo sapiens
Source: Gene Ontology annotations
Aspect: biological process
Evidence codes: IDA direct assay

The chemical reactions and pathways occurring in the nucleus and resulting in the breakdown of a messenger RNA (mRNA) molecule, initiated by the enzymatic addition of a sequence of adenylyl residues (polyadenylation) at the 3' end the target mRNA.

Genes annotated directly (1):
- PNPT1 (polyribonucleotide nucleotidyltransferase 1): involved in, IDA PMID:16934922

Identifier: GO:0071042
Parent terms: is a polyadenylation-dependent mRNA catabolic process
